N-terminal protein N-methyltransferase activity
Macaca mulatta, Gene Ontology annotations

Catalysis of the transfer of a methyl group from S-adenosyl-L-methionine (AdoMet) to the alpha-amino group of the N-terminal amino or imino acid residue of a protein substrate. For example, yeast Tae1p and mammalian family member METTL11A preferentially modify the N-terminal residue of substrates with the N-terminal sequence X-Pro-Lys, where X can be Pro, Ala, or Ser.

Identifier: GO:0071885
Parent terms: is a protein methyltransferase activity; is a S-adenosylmethionine-dependent methyltransferase activity
Aspect: molecular function
Evidence codes: IBA biological aspect of ancestor; IEA electronic annotation

Genes annotated directly (2):
- NTMT2 (N-terminal Xaa-Pro-Lys N-methyltransferase 2): enables, IEA; IBA
- NTMT1 (N-terminal Xaa-Pro-Lys N-methyltransferase 1): enables, IEA; IBA
